# BIOCARTA_PCAF_PATHWAY

Organism: Homo sapiens
Source: MSigDB 2026.2.Hs, BioCarta pathways

The information-processing pathway at the IFN-beta enhancer

Members (13):
ATF2, CREBBP, HMGB1, IRF1, IRF2, IRF3, IRF4, IRF5, IRF7, JUN, KAT2B, NFKB1, RELA
